Blc2 family
Homo sapiens, Harmonizome dataset InterPro Predicted Protein Domain Annotations

Link: https://www.ebi.ac.uk/interpro/entry/IPR026298
Set type: protein domain
Association: protein-protein domain associations by sequence similarity to domain signatures
Measurement: association by computational motif search

Genes (11):
BAK1, BAX, BCL2, BCL2A1, BCL2L1, BCL2L10, BCL2L13, BCL2L2, BOK, MCL1, ST20
